GO term: tachykinin receptor activity
Species: Homo sapiens
Database: Gene Ontology annotations
Description: Combining with a tachykinin neuropeptide and transmitting the signal across the membrane by activating an associated G-protein.
Identifier: GO:0004995
Parent terms: is a neuropeptide receptor activity
Child terms with annotated genes: substance P receptor activity (1); substance K receptor activity (1); neuromedin K receptor activity (1)
Aspect: molecular function
Evidence codes: IBA biological aspect of ancestor; IEA electronic annotation; TAS traceable author statement

Genes annotated directly (3):
- TACR2 (tachykinin receptor 2): enables, TAS PMID:8307161; IEA
- TACR1 (tachykinin receptor 1): enables, TAS PMID:8985172; IEA
- TACR3 (tachykinin receptor 3): enables, TAS PMID:8990205; IEA; IBA
